Aortic Injuries
Rattus norvegicus, Rat Genome Database disease ontology annotations

Identifier: DOID:9008752
Synonyms: aorta injury; aortic injury
Parent terms: is a aortic disease; is a Arterial Injury
Evidence codes: IEP expression pattern

Genes annotated directly (2):
- Pcmt1 (protein-L-isoaspartate (D-aspartate) O-methyltransferase 1): IEP PMID:9188065
- Vwf (von Willebrand factor): IEP PMID:2650559
